Organism: Homo sapiens
Source: miEAA, miRPathDB GO Molecular function mature

microRNAs (14):
- hsa-miR-193b-3p
- hsa-miR-135a-5p
- hsa-miR-331-3p
- hsa-miR-214-3p
- hsa-miR-6506-5p
- hsa-miR-324-5p
- hsa-miR-223-3p
- hsa-miR-20a-5p
- hsa-miR-196b-3p
- hsa-miR-346
- hsa-let-7b-5p
- hsa-miR-17-5p
- hsa-miR-93-5p
- hsa-miR-300

microRNA set: nucleotidyltransferase activity
